Factor: ZFP64 (ZFP64 zinc finger protein)
Species: Homo sapiens
Database: ChIP-Atlas target genes
Method: ChIP-seq peaks within 1 kb of the transcription start site, averaged over public experiments; at most 1,000 genes are listed

Genes ranked by mean peak score (1000):
USP27X TMEM230 CLSTN1 ZFP36L1 XPA SNX12 NEK2 RABAC1 ZBED5 FAAP24 CEP89 MIS18A GEMIN8 TRAPPC14 ZNF367 AMER1 BCAR3 TYMSOS TYMS COQ7 SUSD6 GSDMD HSPE1-MOB4 HSPE1 HSPD1
ARMC8 MARCHF6 RFX4 SMIM3 KIAA1586 RMP64 ACTN4 CLPTM1L BIVM VPS52 RPS18 MLH1 EPM2AIP1 PPP1R9B DDX11 TANK TIGD1 EIF4E2 ZNF76 POC1B-GALNT4 GALNT4 ZNF143 NUDT13 HGSNAT ZFP64
CMPK2 CYP2S1 P3H3 ZNF263 GLUD1 MFSD2A DCLRE1B AP4B1 CLDND1 NME4 ELMO1 SLC16A5 RNF220 SHLD2 CAP1 LRP2 MKX KMT2A FOXJ1 IL6R VPS33A RIDA POP1 DNAJC4 APBA2
NANS IMP3 TMTC3 CEP290 SMIM26 CCNH GPANK1 CSNK2B GOLM1 RPIA ZNF451 SCAMP5 NUF2 TRUB2 COQ4 KIF2A IL4R ZWILCH ALDH7A1 MED28 PHC2 FURIN PIMREG TPCN2 USP3
LYRM9 GTPBP4 DLG1 BOLA1 CDIP1 EXOC6 LETM1 SLC25A28 NREP AZGP1 RFWD3 TSR2 SSTR5 BMP2 TCEA2 PEX11B RAB3C ECH1 CWC25 ING1 KRTAP12-3 SIGLECL1 EFR3A SMG6 RAMP2
ZZZ3 LRRC57 HAUS2 KITLG SDR39U1 SPIRE2 NDUFB8 DYNC2LI1 TFAM INPP5K SLC68A1 E2F3 GNPAT FSAF1 LY9 VPS28 RHOU PPAT PAICS RNF115 POLR3C AKIRIN2 RPL4 UGDH DDX59
ZNF217 MAML3 TTI2 PPDPFL NFKBIE NMUR1 PLEKHG5 PDIA6 ATP5MC1 FAM174C BANF2 IQGAP3 MTG1 MYDGF RPS6KA1 TCF4 IDH3B PIPOX DPY19L4 IL10RB RAB11A C8orf33 SERTAD3 TRIAP1 RPS20
NR2F2 MRPL15 TAMM41 TIMMDC1 CAPN7 ELOVL1 RBM42 NRBF2 ZNF232 POLR1H VPS45 ZNF354B XRCC5 NTAN1 WDR5 FAM199X SSNA1 ANAPC2 MTRNR2L2 CLNS1A SEMA5B SLC25A40 DBF4 LPCAT1 ESCO2
ETV1 GNAI2 TMEM192 NPAS4 SPHK1 PLAGL1 CNNM2 CAMK2D MICA ZNF654 CGGBP1 BEND3 GTF3C2 TRIM22 ROGDI LCORL UBN1 GLYR1 RNGTT OSR2 ITPR1 BAZ2A TBL3 TRMT61B ERF
SEC22A COMMD4 TMEM242 SLC35A4 APBB3 TSC22D4 RRP8 ILK NAGPA PPIH CEBPB ZSWIM6 POLR3F DZANK1 ALKBH3 MDK IGF2BP2 ZHX2 TRIB2 CDK19 AMD1 CCDC59 H6PD TFPT PRPF31
JCHAIN UTP14C RBM48 PEX1 COPS7B GFI1 LCE1A SPNS1 MRPL45 SLC4A8 PHF19 GALNT6 EMC3 TRMT1 EPB41L2 ARHGEF3 SCAMP1 DEF6 FBXW11 TMEM203 SMG8 NDOR1 RMI2 UTP4 DERPC
CHTF8 ANKRD17 MTRNR2L8 WASHC5 NSMCE2 PEX39 XKR7 GALNT7 RNF141 MLEC PHLDA3 ENDOV ATP6V1F TMEM208 FBXL9P C12orf57 TUBE1 FAM229B CUL3 NOC4L DDX51 MED6 NOL3 ADAP1 EGR1
MRM3 GLOD4 ECI2 UCKL1 GET3 SUMF1 YAP1 RWDD3 SLC15A1 INKA2 FAT1 SLC9A7 GINS2 TACO1 GATB GMCL1 TMEM272 ICA1L CAPRIN2 INTS12 GSTCD CPEB3 RBMX DUS2 DDX28
SCRIB SEPTIN9 ZNF223 SAMD13 NGDN TNK2 MYADM PFN3 OPTN CCDC3 SP2 CWF19L1 SP3 NEURL2 CTSA IFNAR1 GPATCH3 NDUFS3 KBTBD4 ZSWIM3 ACOT8 SSU72 PPWD1 CENPK ZNF609
PERCC1 VPS50 HEPACAM2 NUP153 IPO11 RAB6A TNFSF13 RPS6KB2 RRAGC ZNF597 NAA60 ITGB1 RAI1 EIF2D MED23 FANCD2 PGBD4 EMC7 LTBR ADAMTSL5 SCRN1 RNF166 CTU2 FBXW9 CPOX
NXT1 TRMT44 ACOX3 NDUFS7 SPNS2 TTC1 SLC25A10 SLC27A1 KBTBD8 ANAPC10 ABCE1 ESRP1 DNMBP PTAFR AFF4 GTF2H3 EIF2B1 ARID5B IQSEC3 TTI1 RPRD1B ARL8A WASHC2C APH1A PAN3
CD274 PHF12 PEX7 MAGOH ARID5A RILP XPO7 TAF6L HPS4 ADA PEX3 ADAT2 STX16 MFN2 FAM149B1 ECD DYNLT4 BTBD19 MSLN RAB4B ZNF830 CCT6B AP2M1 ZNF526 DEDD2
RUVBL2 GYS1 WDR74 ITPRID2 MRPS28 SCLY NCEH1 DCAF15 SLC35G2 NUP155 OAZ3 MRPL9 SUPV3L1 BZW1 RPRML ATG14 TMEM101 NINJ1 EFEMP2 STAMBPL1 CPSF1 B4GALT2 RAPGEF1 NUP214 VIM
CDK8 ERAL1 RNF125 PTGS1 ZNF561 RRAS MRPL21 IGHMBP2 ACTR3 ORMDL3 DPH1 APOLD1 CCDC86 ZNF391 C4BPB MMS19 PLSCR3 SETD9 PCK2 SPTBN1 AP3D1 BPHL CTNNBIP1 MPC1 WDR53
FBXO45 CIAO2A HTR5A RGPD8 RGPD6 RGPD5 UQCC4 VIRMA MRPL39 TRPC4AP RANBP6 MCRS1 BAIAP3 BOD1 PPIL4 TRIP4 SMPD4 MZT2B RNF19A FAHD2B LRRCC1 NISCH SELENOW LOC101928841 OCM2
RASSF5 CTTNBP2NL BRF2 STX7 PSPH NEMP1 TSC22D3 VAMP5 SLC23A2 HYAL2 CUL5 WASHC2A GOLGA7 SLC35E4 SFSWAP MOB1B DDX3X CRBN TMEM41A TFAP4 RPTOR MRPL28 POMZP3 NOP9 DHRS1
SPTLC1 DHRS4 TEX261 TAF11 BAIAP2 RIF1 CLPB PRRG2 NOSIP MAD1L1 RRP15 ACTB CAMK2G POU2F1 WTAP SOD2 CELSR3 POR MED27 ACSS1 LMO7 BLOC1S5 PLS1 RLF SEC62
CCT6A MRPL2 KLC4 DPP9 ZNF337 SACK1C TUBGCP6 SNRPC RASSF1 VMA12 POLDIP2 ZNF41 APEH SIN3A HIPK1 ZNF268 MRPL44 DOK4 COIL PRPF8 MEF2C OPA1 NDUFB6 ZNG1E KLHDC4
SAP30BP RECQL5 GABPA ATP5PF PLEKHM3 PRPF19 MTHFD1L UBE3B MBNL1 TADA2B CFAP184 CYSLTR1 HAGH FAHD1 STX18 SLC35E1 SNTB2 CDK5RAP1 SORT1 KCTD5 SEL1L HLA-DOA ZC3HC1 YIPF2 TIMM29
MAN2C1 ID1 CCND3 RBM19 OXSM NGLY1 PPP1R37 ZMPSTE24 POLR1F COMMD10 XPO4 LONP1 CATSPERD REXO5 ERI2 ANKRD10 OXNAD1 DPH3 MED24 MRPL55 RELL1 PRDM1 C8orf76 AASDH SUPT7L
SLC4A1AP ZNG1C MRPL1 SETD3 CCNK HSF1 BOP1 ARMC2 CKAP5 BATF3 PHF5A ACO2 TUBG2 MIA3 L3HYPDH JKAMP RPS28 NDUFA7 KAT2B NUFIP1 GPALPP1 TSR3 GNPTG TAP1 RPS6KL1
PSMB9 BRF1 NCAPH2 LMF2 FAM193A MAPKAPK5 ZNRD2 ZNF792 PPM1K ABT1 PDE8A CCAR2 FAM184A LLGL1 MTIF2 C15orf40 BET1 TOMM22 CIAO3 CHST10 USP30 CCNA2 SF3A3 ST6GALNAC6 SHROOM3
DHDDS SLAMF1 MAFF SSH3 UQCC6 SNRPD3 GUCD1 TOP3B GPAM RND1 PNPLA4 GLRA1 NFYC GAS2L1 COPS8 MTBP MRPL13 TARS1 ANKRD1 MAP3K1 POLR2B RFC5 TEFM NFX1 MED9
TSNAX DNAJC11 TPM3 ZNG1F NAP1L4 ZCCHC4 MPG KMT2B GNGT2 ABI3 C1D NDUFS1 EEF1B2 PSMB7 KRR1 C12orf43 RAB37 SLC22A15 VPS11 SREBF2 MRPS31 TFRC RPUSD2 SPCS1 OCM
GLT8D1 TSR1 CCDC124 KAT7 RPL6 PTPN11 NUP107 CASC3 PMPCA HEXA ENTR1 MAP3K14 U2SURP VPS37A CNOT7 CAPN2 ATXN1L ZNF165 LMAN2 PPP1R13B DLX4 NMNAT1 LZIC LTA4H AP2B1
RPS7 KRTAP4-2 FEM1A ZFYVE26 TM2D3 DMWD RPL23A ALDH18A1 CALR KRTAP17-1 HSPA5 KAT8 MAP3K7 CENPW RRM1 BLOC1S1 TSN CUTC COX15 GTF3C3 SHFL NUP42 NDC80 METTL4 ZNG1B
NPPB PHF7 BAP1 LCMT2 MAPDA WDR18 RMDN3 UBR4 RTTN MRPS18C HELQ FCF1 AREL1 CHMP1B TFIP11 PARP10 CPLX2 TIMM22 SLC45A4 CDK11B GOLGA8B RWDD1 NDUFAF1 MITF RFX8
HNRNPA1L2 GDI2 ZNF721 PIGG NELFA IL17RC LARS2 EMC4 TRIM7 PSMB2 FBXW7 AURKAIP1 TRAPPC11 RWDD4 SPTLC2 DTHD1 NOL6 ENTPD4 COMMD9 ADAM19 GEMIN7 XAB2 MGAT1 ATAD3B IPO4
CENPH DUSP15 CHMP4B DPYSL2 MTHFSD VSNL1 DYNLT2 ERMARD ARHGAP45 TOMM6 SCCPDH NOL10 NCBP2AS2 NCBP2 ISY1-RAB43 ISY1 ARMC1 ACIN1 SNORC SGSM2 PIK3R1 CCNE1 C14orf119 NCOA5 ZBTB45
MYC JRK RMC1 GTPBP10 ELOVL5 DCAF10 CDKN2C NME1-NME2 NME1 CDKAL1 SIRT4 LRRC63 GTF3C5 FASTKD2 NDUFAF5 ESF1 HOMEZ CHRNB1 IFRD2 C17orf75 SF3B6 REV3L FAM228B KBTBD6 FHIT
ZMAT2 ZFAND2A SLC25A30 RNF214 PCSK7 USP45 PWP1 TIMM13 SLX4IP GPR141 L1CAM B3GNT6 RAD18 RND3 EIF1AD BANF1 VASH1 RPL39L ZNF23 LIMK1 PINX1 ZNF26 APBB2 AAR2 ZFYVE28
CFAP99 KPTN WDR48 SCN11A UQCC1 CFAP410 TK2 DHX40 MRPL4 LAX1 PRDM11 COPB2 KIF15 KIAA1143 UMPS DNAJC30 CENPBD1P BUD23 ZEB1 MED21 NUDCD1 EGR2 EEF1E1 VPS35L EPHA10
MED4 DSTYK POLR2K IWS1 SEC61B ALG2 TRUB1 MBNL2 RRN3 CTDP1 ATP6AP2 SLC39A11 COX16 SLIRP ALKBH1 FBXL20 SCLT1 C4orf33 UBL5 CMTR1 SPHK2 RPL18 LARP1 TYW3 SLC39A1
CRYZ ELOVL3 KLHL26 DMAP1 PPCDC HBS1L HAUS5 CCDC102A NUP54 FRA10AC1 ATG5 DDX1 NOL11 GTSE1 USP54 LRRC8C POLR2J3 RHBG SAR1A FBXL19 CYB5R4 WDR36 VPS25 TSFM PSME3
MAF1 FAM162A MIX23 GAPVD1 GSK3A AP2S1 BRMS1 RTF2 SCYL2 DEPDC4 PACS2 CACTIN LOC112694756 MTO1 AP5S1 AARS2 CAMLG THRA SLC24A1 PLPBP NSA2 INTS14 GNAT1 GFM2 GCDH
